NONHSAG013843
Homo sapiens, miEAA, NPInter precursor

microRNAs (3):
hsa-mir-29c, hsa-mir-6766, hsa-mir-448
